GO term: cell wall organization
Species: Aspergillus nidulans FGSC A4
Database: Gene Ontology annotations
Description: A process that results in the assembly, arrangement of constituent parts, or disassembly of the cell wall, the rigid or semi-rigid envelope lying outside the cell membrane of plant, fungal and most prokaryotic cells, maintaining their shape and protecting them from osmotic lysis.
Identifier: GO:0071555
Synonyms: cell wall organisation; cell wall organisation in other organism; cell wall organization at cellular level; cell wall organization in other organism; cellular cell wall organisation; cellular cell wall organization
Parent terms: is a external encapsulating structure organization; is a cell wall organization or biogenesis
Child terms with annotated genes: fungal-type cell wall organization (47); cell wall modification (3); cell wall assembly (10)
Aspect: biological process
Evidence codes: IBA biological aspect of ancestor; IEA electronic annotation

Genes annotated directly: involved in, IEA (4):
ANIA_03914, ANIA_00933, ANIA_05011, utr2

Genes annotated directly: involved in, IBA (5):
- bgt1 (1,3-beta-glucanosyltransferase Bgt1)
- btgC
- btgE (protein btgE)
- eglC
- scw4 (protein btgD)

Further genes annotated to more specific terms (49):
ANIA_05834, chsC, ANIA_02707, ANIA_05788, cch1, rodA, ANIA_04248, ANIA_01331, ANIA_01335, ANIA_03053, cnaA, ANIA_05656, ANIA_01573, sun1, pmr1, ANIA_08842, ANIA_10779, ireA, pmt4, ANIA_05674, ANIA_06948, pmeA, csmB, ANIA_04860, rhoA,
nudC, ANIA_04636, pmt2, ANIA_08258, wetA, csmA, acnA, gel1, pmcA, ANIA_02706, ANIA_11152, glfB, ANIA_03730, ANIA_00673, ANIA_03321, dewA, ANIA_07966, ANIA_06487, orlA, pkcA, ANIA_07511, pkaA, ANIA_05213, gel2
